Organism: Homo sapiens
Source: Gene Ontology annotations
Aspect: molecular function
Evidence codes: IDA direct assay; IEA electronic annotation

Genes annotated directly (3):
- PMCH: enables, IDA (occurs in extracellular region; directly positively regulates melanin-concentrating hormone receptor activity) PMID:15340116; IDA PMID:38710677; IDA PMID:39616153; IEA
- PMCHL1: enables, IEA
- PMCHL2: enables, IEA

GO term: melanin-concentrating hormone activity
The action characteristic of melanin-concentrating hormone, a cyclic peptide hormone that, upon receptor binding, induces melanin aggregation in melanocytes, and is also involved in regulating food intake and energy balance in mammals.
Identifier: GO:0030354
Parent terms: is a hormone activity
